Disease: Neoplasm of uncertain or unknown behavior of stomach
Species: Homo sapiens
Database: DisGeNET, all sources
UMLS: C0496905
Class: Neoplastic Process

Score 0.3 or more (17):
APC, ATM, ATR, BRAF, CASP10, CDH1, KLF6, ERBB2, ERBB3, FGFR2, IRF1, MET, MUTYH, PIK3CA, POLE, AXIN2, UBR5
